# tongue epithelium

Organism: Rattus norvegicus
Source: TISSUES (Jensen lab), knowledge channel; confidence from 1 to 5
Aspect: BrendaTissueOBO

Genes annotated directly (1):
- Tp63 (tumor protein p63): confidence 4, UniProtKB-RC

Identifier: BTO:0000992
Parent terms: is a epithelium; part of tongue
